# GOCC_NEURON_SPINE

Organism: Mus musculus
Source: MSigDB 2026.2.Mm, GO cellular component

neuron spine

Members (254):
Cyp19a1 Dlgap3 Slc8a3 Itgb1 Cdkl5 Ntsr1 Syp Sri Dip2a Grk3 Lama2 Shisa9 Nos1 Ppp1ca Fbxo2 Fus Adora1 Iqsec2 Syne1 Gabrb2 Hspa8 Ppp1r9b Shank1 Cyth2 Kcnn2
Arhgap33 Psd Lrrc7 Gria1 Icam5 Nrgn Nr1d1 Cttnbp2 Cript Abi3bp Drd1 Stx4a Eea1 Asic1 Opcml Strn4 Synpo Clcn2 Adgrb1 Shisa7 Igf2bp1 Myl7 Cd3e Shisa6 Grip2
Dock4 Camk2a Chrna7 Kcnd2 Bloc1s6 Grin2a Rgs14 P2rx6 Rapgef4 Srgap2 Grin2b Mob4 Lrrc4 Gabra1 Apba2 Lzts1 Capzb Grid2 Drd4 Arpc2 Fcgr2b P2rx3 Apba1 Dlg4 Adrb2
Nsf Gabrb3 Zdhhc12 Drd5 Ptprz1 Gphn Dgki Prrt2 Cpt1c Nlgn1 P2rx4 Anks1b Grm3 Atp2b1 Cyfip1 Add1 Ppfia1 Baiap2 Comt Cald1 Ppfia2 Palm Gsk3b Rgs7bp Ncoa2
Pick1 Arc Clstn1 Shank3 Shisa8 Asap1 Grm5 Gabbr1 Myh10 Kcnc3 Strn Dvl1 Pdlim4 Marcks Pde4b Kif3b Grin1 Hpca Atp2b2 Apbb1 Mtmr2 Ngfr Rph3a Ptpro Negr1
Tiam1 Slc1a1 Mt3 Gabrg2 Arrb1 Drd2 Slc9a6 Hip1r Cacna1s Kcnd3 Adam10 Dock10 Fmr1 Akap5 Ntrk2 Dlgap2 Pten Abhd17a Itga8 Dnajb1 Gria3 Kcna4 Abi3 Aplp2 Eef2k
Cryab Slc8a2 Syndig1 Palmd Grk2 Rgs10 Dagla Slc9a5 Prkar2b Slc1a2 Grid2ip Ppp1r2 Abi2 Hnrnpk Asic2 Myo5b Grm1 Ophn1 Atp6ap2 Nlgn4l Frmpd4 Cnn3 Kcnj2 Arhgap44 Numb
Rhoa Nlgn2 Snx1 Cttn Dbn1 Slc8a1 Arfgef2 Zfp804a Cntnap2 Tenm2 Zmynd8 Arf4 Kcnd1 Cfl1 Cdk5r1 Dnm3 Gpm6a Lzts3 Ppp3ca Ppp1cc Dlg3 Gper1 Oprd1 Ppp1r9a Abhd17c
Septin11 Ddn Gria4 Atp1a3 Hap1 Grip1 Ctnnd1 Mylk2 Epha4 Lpar1 Neurl1a Dtnbp1 Homer1 Pgr Ephb2 Grid1 Arrb2 Gipc1 Ptchd1 Gria2 Shank2 Espn Sorcs2 Ppp1r1b Tacr3
Arhgap32 Nr3c1 Bcr Lrrc4c Itsn1 Pdyn Als2 Actn1 Fxr1 Cpeb4 Abr Apba3 Canx Atp1a2 Trpv1 Farp1 P2rx2 Mpp2 Tanc2 Sipa1l1 Oprm1 Itpka Sez6 Cnih2 Syt11
Abhd17b Abl2 Map1b Slc1a3

Exact source: GO:0044309
